Unilateral Deafness with Delayed Endolymphatic Hydrops
Mus musculus, Rat Genome Database disease ontology annotations

Identifier: DOID:9001197
Parent terms: is a Unilateral Hearing Loss
Evidence codes: IAGP association of genotype and phenotype

Genes annotated directly (1):
- Phex (phosphate regulating endopeptidase homolog, X-linked): IAGP PMID:18289812
